Dicer1
Mus musculus, miEAA, TransmiR Transcription factors precursor

microRNAs (3):
mmu-mir-6236, mmu-mir-5620, mmu-mir-6965
